# negative regulation of receptor guanylyl cyclase signaling pathway

Organism: Caenorhabditis elegans
Source: Gene Ontology annotations
Aspect: biological process
Evidence codes: IBA biological aspect of ancestor; IDA direct assay; IEA electronic annotation; IGI genetic interaction; IMP mutant phenotype

Any process that decreases the rate, frequency or extent of receptor guanylyl cyclase signaling pathway.

Genes annotated directly (8):
- cng-1 (Cyclic nucleotide-binding domain-containing protein): involved in, IGI with pde-1 (occurs in PQR) PMID:23940325; IMP (occurs in PQR) PMID:23940325
- egl-4 (cGMP-dependent protein kinase;cGMP-dependent protein kinase egl-4): involved in, IMP PMID:24015261
- pde-1 (Phosphodiesterase;putative 3',5'-cyclic phosphodiesterase pde-1): involved in, IDA PMID:23940325; IGI with cng-1 (occurs in PQR) PMID:23940325; IMP (occurs in PQR) PMID:23940325; IGI with pde-2, pde-5, pde-3 PMID:24015261
- pde-2 (putative 3',5'-cyclic phosphodiesterase pde-2): involved in, IGI with pde-1, pde-5, pde-3 PMID:24015261; IBA; IEA
- pde-3 (Phosphodiesterase;putative 3',5'-cyclic phosphodiesterase pde-3): involved in, IGI with pde-1, pde-2, pde-5 PMID:24015261
- pde-5 (putative 3',5'-cyclic phosphodiesterase pde-5): involved in, IGI with pde-1, pde-2, pde-3 PMID:24015261; IBA; IEA
- tax-2 (Cyclic nucleotide-binding domain-containing protein): involved in, IMP (occurs in PQR) PMID:23940325
- tax-4 (Cyclic nucleotide-gated channel): involved in, IMP (occurs in PQR) PMID:23940325

Identifier: GO:0010754
Synonyms: negative regulation of cGMP-mediated signalling
Parent terms: is a negative regulation of signal transduction
Regulates: negatively regulates receptor guanylyl cyclase signaling pathway
